FOSB (FosB proto-oncogene, AP-1 transcription factor subunit)
Homo sapiens, ChEA3 tissue library, hematopoietic

Content: genes co-expressed with the factor in samples of this tissue

Co-expressed genes (300):
JUN, KLF6, PPP1R15A, MCL1, DUSP1, MYADM, JUND, IER2, FOS, KLF2, KLF4, ZFP36, ATF3, CSRNP1, JUNB, ANXA1, MYO15B, CH507-42P11.8, RGCC, TRIB1, PTGER4, MIDN, IFFO2, MID1IP1, VIM,
PER1, PPP1R15B, HDAC10, FBRS, FOSL2, INPPL1, MEF2D, LRCH4, CITED2, SF1, ARHGAP4, CCNL1, CICP14, H1-10, RP3-431A14.4, ARHGAP33, FRAT1, RP11-488L18.4, ATG16L2, BRD2, ZC3H12A, MAPK8IP3, NFKBIZ, STAC3, RP11-12A2.1,
LMNA, OSBPL5, BTG1, CLASRP, IRS2, NPEPL1, CLCN7, TSC22D3, ANAPC2, LTB4R2, TBC1D9B, RASGRP2, LENG8, OTUD1, MBD6, CARD9, PARP10, ARHGEF1, DGKZ, KDM2A, RHOB, PNPLA2, SRSF5, TNFAIP3, SRRM2,
SUN2, CCDC88B, TRA2B, PKD1P1, MAN2B1, SLC75A1, PTP4A1, RP11-1212A22.1, PLK3, PRAM1, BAHCC1, SLC38A10, GRK2, TP53INP2, HOMER3, ZFAND5, DDX3X, KCNAB2, STX11, FMNL1, ADGRE5, CHPF2, SH3BP1, PLCB2, RIN3,
SSH3, ACAP3, ACADVL, SERTAD2, UBC, AIFM3, PLXNB2, EFHD2, AHNAK, AKIRIN2, GMIP, RAB44, NCOR2, PIWIL4, RP11-958N24.1, UBALD1, TGOLN2, ELF4, GAL3ST2, APLP2, DLG4, ZNF316, MYO18A, ACIN1, SPATA2L,
DDX39B, RALGDS, MLLT6, MAN2C1, HOXA6, ARHGAP45, RFX8, AHR, WAS, SPI1, PIM3, CTSZ, PARVG, NEURL4, TMEM259, H3-3B, GAA, PLEKHM2, PBX2, ZYX, OS9, RRP12, ZDHHC8, HNRNPL, CHD3,
WASH5P, RRAD, VSIR, ATF6B, NOP53, TREM1, CHMP4B, PLXND1, SYNGAP1, RELT, CIC, LMF2, AP5B1, USF2, DMXL2, GRN, PPP1R12C, AC093162.5, BHLHE40, TNRC18, MARK2, KMT2D, RPS6KA4, CBX4, TPP1,
ATXN2L, TYK2, BTG2, RP5-966M1.6, STAT6, FUT4, COL9A2, STX16, TUBGCP6, APOBR, SUGP2, HCAR3, BCL6, PI4KA, DCAF15, NEU4, RHPN1, EIF5, TP53I13, AKAP17A, TCF3P1, MAPKAPK2, SPNS2, PREX1, LYZ,
ARHGDIA, NFKBIA, CYBA, PPAN-P2RY11, RNF220, RALY, DUSP10, TEPSIN, ITGB2, SH2B1, NBEAL2, NDOR1, AKT1, RNF44, RGL2, GAS7, RELA, PRR12, ATXN7L3, CTC-281F24.5, PBXIP1, KLF16, EMB, HSPA5, SIPA1,
ETS2, HOXA5, SRGN, MYO9B, GNA15, HLA-B, ARTN, ZMIZ2, C11orf21, RTP5, DENND4B, TMEM170B, REXO1, GADD45B, RP1-229K20.5, RAB11FIP1, RP4-816N1.8, PIEZO1, KIFC2, RAB5C, DPP7, TELO2, GRAMD4, ACTR1B, ARRDC1,
P2RY4, ARMC5, KDM5C, MTA1, MEGF6, SLC17A9, MBOAT7, EIF1, CFD, SGK1, FLNA, ZNF598, FES, PHF1, FBRSL1, INTS1, HOXA9, DOCK2, RNF166, MYO1F, PLXNB1, RNASE2, MAFK, TRBV8-2, TLR2,
YBX3, CNTROB, MYO1G, KCNQ1, SLC25A29, PPP1R9B, CSF3R, ARHGEF2, TSC22D4, PPTC7, LIMD2, KLF13, DNAJB1, ARHGEF18, SNRNP70, STIMATE-MUSTN1, UNC93B1, PTGER2, LAMP1, KB-1572G7.5, PRR14, NUMA1, HOXB3, ZNF185, ATXN1L
